Organism: Homo sapiens
Source: DSigDB
Evidence: kinase inhibitor profiling, GSK panel

Targets (2):
- ERBB4 (erb-b2 receptor tyrosine kinase 4): 8.87% of control activity at 0.1uM; 2.24% of control activity at 1uM
- EGFR (epidermal growth factor receptor): 13.34% of control activity at 0.1uM; 5.54% of control activity at 1uM; 14.69% of control activity at 1uM; 8.95% of control activity at 1uM

Compound: GW784684X
